Gene set: Ventral medial nucleus of the thalamus
Species: Mus musculus
Database: Enrichr library Allen Brain Atlas
Set type: genes expressed above or below the brain average in a brain structure
Resource: http://www.brain-map.org/

Up-regulated or higher (301):
Kcnc2, Gpr153, Ghrl, Ceacam20, Siglecl1, Lamp2, Mmp15, Fancl, Top3a, Timp3, Gli2, Syt9, Mef2a, Slc6a16, F2r, Secisbp2l, Ero1b, Sart1, Gnb3, Oplah, Septin10, Phf20, Galnt5, Pax6, Mrps28,
Ppp4r4, Nhlh2, Tnnt1, Oxnad1, Magee2, Spock3, Sptlc2, Slc10a6, Mrgprd, Grid2ip, Rrad, Hsd17b1, Aebp1, Nags, Dock6, Tbc1d14, Slc15a5, Lig4, Cnksr3, Gabra4, Marco, St6galnac1, St3gal4, Agfg1, Rpl27,
Coro2a, Slc7a6os, Ptpn4, Plekhg1, Selp, Fbxo48, Ddhd1, Ntng1, C15ORF26, Zap70, Mical2, En1, Haao, Mark4, Itgae, Gpr4, Rims3, L1cam, Pyy, Rab37, Spon1, Tox3, Gjc1, Dsg3, Samd5,
Slc25a37, Hycc2, AIM1, Rgs16, Anapc7, Sestd1, Fras1, Snx29, C17ORF53, Ildr1, Ccdc136, Corin, Tcf7l2, Ifi35, Prr11, Cit, Tgds, Zpbp, Rnf220, Colec11, Irag1, Pmch, Mif4gd, Hrh3, Ramp3,
Tlr9, Ydjc, Fign, Trpc3, Ankrd2, Osbpl5, Fhdc1, Alx4, Th, Nox4, Cacng4, Tektl1, Prkch, Fam20c, Cacna1c, Chrna4, Adgrf5, Slc25a15, Dus4l, Ripk3, Rcan2, Slc29a1, Syde2, Adap2, Tmem163,
Grk5, Vgll1, Paqr8, Angptl2, Lif, Gjb3, Vangl1, Agrn, Sh3kbp1, Prkcd, Sema4g, Magohb, Tnfsf14, Ppp2r5d, Lef1, Flnb, Tnfsf13, Rreb1, Gdpd5, ZNF707, Abhd12b, Arsj, Creg1, Gss, Mttp,
Maob, Pcdhb3, Sema6a, Tyrp1, Gpat2, Rasl11a, Clcf1, Lancl3, Gpr12, Akr1e1, Ptk6, Zbtb5, Zfp423, Ripply2, Xylt2, Tbc1d25, Mpv17l2, Myh13, Mmp20, Ankrd34c, Tm7sf2, Cd79b, Amotl1, Apol6, Cfap251,
Efna4, Plcb4, Glipr2, Socs6, Ctsc, Apln, Tfcp2l1, Fryl, Trit1, Entrep1, Ifnb1, Neb, S1pr3, Opn3, Acsl3, Lrrtm1, Meox2, Cdk18, Sh3d19, Col2a1, Rhoc, Cd3d, Rtl3, OR7A17, Prox1,
Ogg1, Ccdc42, Wtap, Cenpk, Ccdc134, Shisal1, ZNF558, Chaf1b, Lcn8, Or14j1, Mospd2, Ywhaq, Ddah1, Avpi1, Adarb2, Ccdc60, Slitrk6, Selenbp1, Hoxb8, Slc22a16, Iqck, Nanos3, Adra2b, Rora, Ybey,
Oas2, Uros, Caprin2, Mgat5b, Plpp4, Slc40a1, C17ORF74, Cbx4, Fbxo36, Ppm1n, Lgals2, Tpd52l1, Fgf2, Apbb2, Neil2, Arhgap28, AKR1C4, Shd, Crybb3, Adarb1, Lrtm2, Brd1, Ttc19, Rab3c, Ccdc116,
Kcnj12, Oprm1, Rims2, Iah1, Aqp2, Itga2, Fgf16, Fem1c, Mat1a, Wfdc5, Fam53a, Apobec4, Avpr1a, Tmprss3, C9ORF142, Cdc25c, Thsd1, Ptpn3, Pgpep1l, Slc5a9, Shc1, Clmn, Kcnj2, C1ORF174, Cyp17a1,
Klf6, Shisa9, Slc28a1, Stx11, Gtf2ird1, Gadd45b, Dsg4, Reg4, Hsd17b14, Snrnp35, Hip1r, Retreg1, Ppard, Vsig8, Hcrt, Tmem8b, Zdhhc22, Phactr4, Tln2, Gdf11, Nell1, C2ORF88, Zfp579, Tmem236, Rbm27,
Zcchc3

Down-regulated or lower (300):
Acp3, Acsm3, Acsm4, Adamts20, Adat2, Adgra3, Adora2b, Agfg2, Ahdc1, Aif1l, Aimp2, Aldh1l2, Ampd1, Anapc13, Aox1, Apob, Apoc2, Arl5b, Armc3, Asf1b, Atp10b, Barx1, Bcl2a1a, Bcl9l, Bdkrb1,
Best2, Btk, Bzw2, C11ORF49, C11ORF65, C12ORF42, C17ORF97, C18ORF54, C1ORF228, C3, C5ar1, C6ORF165, C8ORF59, Cacng1, Casp8, Ccdc121, Ccdc13, Ccdc63, Ccl22, Ccr8, Cdh17, Cdkl4, Cenpn, Cenpq, Cep192,
Cep350, Cfap184, Cfap65, Cfi, Cfl2, Chst15, Cimap1a, Ckap2l, Cmtm7, Cndp1, Commd2, Cop1, Cox16, Cox17, Crtam, Ctsk, Cxcr5, CXORF66, Def6, Dhps, Dlgap2, Dnd1, Dpagt1, Dpm2, Dpp3,
Dse, Dtna, Ecm2, Efcab6, Egfl6, Eif1ax, Eif3k, Elovl3, Ephx1, Etfb, F2rl3, Fam178b, Fbxo30, Fbxo40, Fdxacb1, Fignl1, FLJ22184, Foxf1, Foxs1, Frem1, Frrs1, Fsip1, Fundc1, Fuz, G6pc2,
Gab2, Gab3, Gask1b, Gbp6, Gdf9, Ggt6, Gins4, Gk5, Gpam, Gphb5, Gpr18, Gprasp3, Gpsm3, Gpx7, Grxcr2, Gstm4, Gstm5, Gtsf1l, Guca1b, Hes2, Hfm1, Hltf, Hps4, Hsd11b2, Hspb1,
Htr3b, Iapp, Ifna4, Ift46, Igfbp6, Il2rb, Insrr, Ipp, Jagn1, Kcne2, Khk, KIAA0101, KIAA1522, Kif6, Kif9, Klf11, Krt32, KRTAP13-2, Lad1, Laptm4b, Lck, Lipc, LOC100652824, Lpar4, Lrrc55,
Lrrc8e, Lrriq3, Lztfl1, Mad2l1, Mageb1, Maml3, Man1c1, Mbnl3, Mc1r, Mcoln3, Mdk, Me2, Med20, Megf10, Mmd2, Morc4, Mpeg1, Mpped2, Mrgprx1, Mrpl24, Msgn1, Pip, Mthfd1l, Myo7a, Myorg,
Nat1, Neil3, Nipa2, Nmu, Nsmce1, Nt5c1a, Ntn3, Nufip1, Olfm4, Or1d2, OR1S1, Or6b1, Oxa1l, Padi3, Panx3, Paqr3, Pard3, Patl2, Pcdhgb7, Pcgf3, Pdia4, Pdlim4, Pdpn, Pdzrn3, Peli2,
Phpt1, Pigc, Pin4, Polr1c, Polr2d, Pop5, Prdx6, Prelp, Prrx1, Prss38, Psmd12, Rab34, Rab43, Rabl3, Rag2, Rbm47, Rbp1, Rbpj, Renbp, Retn, Rilpl2, Rmnd5b, Rnf40, Rspo2, Rufy4,
Rwdd2b, S100a3, Satl1, Cd36, Sdc4, Sdcbp2, Selenoi, Septin6, SERHL2, Sgpp1, Shbg, Slain2, Slc17a3, SLC22A25, Slc25a18, Slc35a4, Slc44a5, Slc5a6, Slc5a7, Slc68a1, Smad3, Smurf2, Sntn, Snx11, Snx17,
Snx4, Acat2, Socs4, Sp110, Sp6, Spag8, Spo11, Stard13, Styk1, Taar2, Tada1, Tex101, Tg, Tlr8, Tm4sf4, Tmem135, Tmem178, Tmem185b, Tmem221, Tmt1b, Top2b, Tor1a, Tpbg, Tram1l1, Tram2,
Trim33, Trmt6, Trpc5, Trpc7, Tspan31, Ttll6, Ttn, Ttr, Txnip, Ubxn4, Unc13c, Upk1b, Vamp7, Vil1, Wasf2, Wdhd1, Wdr27, Xtbd1, Yap1, Zfand2b, Zfp82, Zg16, Zmym1, ZNF438, ZNF627
